Organism: Homo sapiens
Source: Enrichr library Virus-Host PPI P-HIPSTer 2020
Set type: human proteins that interact, or are predicted to interact, with a virus or viral protein
Resource: http://phipster.org/

Genes (20):
STAT3, YWHAG, ATM, ESR1, BRCA1, GRB2, YWHAH, SRC, TERF1, YWHAZ, YWHAB, TERF2, YWHAE, RBL1, APP, RBL2, STAT1, YWHAQ, SFN, RB1

Set: Dugbe virus glycoprotein precursor
